GO term: ciliary basal body organization
Species: Canis lupus familiaris
Database: Gene Ontology annotations
Description: A process that is carried out at the cellular level which results in the assembly, arrangement of constituent parts, or disassembly of a ciliary basal body, a short cylindrical array of microtubules and associated proteins found at the base of a eukaryotic cilium (also called flagellum).
Identifier: GO:0032053
Parent terms: is a microtubule organizing center organization; is a cilium organization
Aspect: biological process
Evidence codes: IBA biological aspect of ancestor; IEA electronic annotation

Genes annotated directly (4):
- CCP110 (centriolar coiled-coil protein 110): involved in, IBA; IEA
- DZIP1 (DAZ interacting zinc finger protein 1): involved in, IEA
- FOXJ1 (forkhead box J1): involved in, IEA
- RTTN (rotatin): involved in, IBA; IEA
